contractures, pterygia, and spondylocarpotarsal fusion syndrome
Homo sapiens, Alliance of Genome Resources disease annotations

A syndrome that is characterized by permanently bent fingers, short stature, rocker-bottom or club feet, joints that are bent in a fixed position, union or webbing of the skin between the fingers, and/or webbing of the neck, inside bend of the elbows, back of the knees and armpits.

Identifier: DOID:0080110
Synonyms: Contractures, Pterygia, and Spondylocarpotarsal Fusion Syndromes; Escobar syndrome; EVMPS; familial pterygium syndrome; multiple pterygium syndrome; multiple pterygium syndrome, Escobar type
Parent terms: is a dysostosis; is a syndrome; is a malignant hyperthermia; is a Skin Abnormalities; is a Contracture; is a Multiple Abnormalities
Child terms with annotated genes: contractures, pterygia, and spondylocarpotarsal fusion syndrome 1A (1); contractures, pterygia, and spondylocarpotarsal fusion syndrome 1B (1)
Evidence codes: IAGP association of genotype and phenotype

Associated genes (1):
- CHRNG (cholinergic receptor nicotinic gamma subunit): implicated, IAGP

Further genes annotated to more specific terms (1):
MYH3
